Organism: Rattus norvegicus
Source: Alliance of Genome Resources disease annotations
Evidence codes: IEA electronic annotation

Associated genes (1):
- Atp2b2 (ATPase plasma membrane Ca2+ transporting 2): implicated via orthology, IEA based on ATP2B2 (Hsa)

Disease: autosomal dominant nonsyndromic deafness 82
An autosomal dominant nonsyndromic deafness characterized by onset of rapidly progressive bilateral sensorineural hearing loss usually early in the first decade that has material basis in heterozygous mutation in the ATP2B2 gene on chromosome 3p25.1.
Identifier: DOID:0070603
Synonyms: ATP2B2-RELATED PROGRESSIVE HEARING IMPAIRMENT; autosomal dominant deafness 82; DFNA82; HEARING LOSS, AUTOSOMAL DOMINANT 82
Parent terms: is a autosomal dominant nonsyndromic deafness
